# mitotic sister chromatid segregation

Organism: Xenopus laevis
Source: Gene Ontology annotations
Aspect: biological process
Evidence codes: IEA electronic annotation; ISS sequence or structural similarity

The cell cycle process in which replicated homologous chromosomes are organized and then physically separated and apportioned to two sets during the mitotic cell cycle. Each replicated chromosome, composed of two sister chromatids, aligns at the cell equator, paired with its homologous partner. One homolog of each morphologic type goes into each of the resulting chromosome sets.

Genes annotated directly (4):
- ska3.L (spindle and kinetochore associated complex subunit 3 L homeolog): acts upstream of or within, ISS
- ran.L (RAN, member RAS oncogene family L homeolog): acts upstream of or within, ISS
- znf207.S (zinc finger protein 207 S homeolog): acts upstream of or within, ISS
- nsl1.L (NSL1, MIS12 kinetochore complex component L homeolog): acts upstream of or within, IEA

Further genes annotated to more specific terms (23):
spice1.L aurka.L ndc80.L seh1l.L kif2c.S aurkb.L champ1.S ndc80.S smc4.L spdl1.L ncapd3.L aurka.S ncapg.L seh1l.S cul3.L spdl1.S eml4.S cul3.S ncaph.S ncaph.L bccip.L ncapd2.S aurkb.S

Identifier: GO:0000070
Synonyms: mitotic chromosome segregation
Parent terms: is a sister chromatid segregation; is a mitotic cell cycle process; part of mitotic nuclear division
Child terms with annotated genes: mitotic spindle elongation (2); mitotic chromosome condensation (6); mitotic metaphase chromosome alignment (12); mitotic spindle assembly (7)
